# Cdk8

Organism: Mus musculus
Source: miEAA, miRTarBase mature

microRNAs (3):
- mmu-miR-10a-5p
- mmu-miR-10b-5p
- mmu-miR-339-5p
